Organism: Homo sapiens
Source: miEAA, GO Annotations indirect mature

microRNAs (268):
hsa-let-7a-5p hsa-let-7b-5p hsa-let-7c-5p hsa-let-7d-5p hsa-let-7e-5p hsa-let-7f-5p hsa-let-7g-5p hsa-let-7i-5p hsa-miR-106a-5p hsa-miR-106b-5p hsa-miR-1207-5p hsa-miR-1226-3p hsa-miR-1229-3p hsa-miR-1233-5p hsa-miR-1237-3p hsa-miR-1238-5p hsa-miR-1244 hsa-miR-1248 hsa-miR-125b-2-3p hsa-miR-125b-5p hsa-miR-1273h-5p hsa-miR-128-1-5p hsa-miR-128-2-5p hsa-miR-1302 hsa-miR-130a-3p
hsa-miR-133a-3p hsa-miR-1343-5p hsa-miR-141-5p hsa-miR-142-3p hsa-miR-143-3p hsa-miR-150-5p hsa-miR-15b-5p hsa-miR-16-5p hsa-miR-17-3p hsa-miR-17-5p hsa-miR-181a-5p hsa-miR-181d-5p hsa-miR-1827 hsa-miR-184 hsa-miR-185-3p hsa-miR-185-5p hsa-miR-186-3p hsa-miR-186-5p hsa-miR-187-3p hsa-miR-1909-3p hsa-miR-193b-3p hsa-miR-194-3p hsa-miR-19a-3p hsa-miR-202-3p hsa-miR-203a-3p
hsa-miR-20a-5p hsa-miR-20b-5p hsa-miR-21-5p hsa-miR-210-3p hsa-miR-2113 hsa-miR-214-3p hsa-miR-214-5p hsa-miR-216b-5p hsa-miR-22-3p hsa-miR-24-3p hsa-miR-2861 hsa-miR-296-3p hsa-miR-302a-3p hsa-miR-302b-3p hsa-miR-302c-3p hsa-miR-302d-3p hsa-miR-302e hsa-miR-3065-3p hsa-miR-30b-3p hsa-miR-30c-1-3p hsa-miR-30c-2-3p hsa-miR-3116 hsa-miR-3117-5p hsa-miR-3120-3p hsa-miR-3123
hsa-miR-3130-3p hsa-miR-3131 hsa-miR-3144-5p hsa-miR-3145-5p hsa-miR-3162-5p hsa-miR-3178 hsa-miR-3189-3p hsa-miR-3191-3p hsa-miR-320a-3p hsa-miR-329-5p hsa-miR-335-5p hsa-miR-338-3p hsa-miR-339-5p hsa-miR-342-3p hsa-miR-34a-5p hsa-miR-3616-3p hsa-miR-3619-5p hsa-miR-3675-5p hsa-miR-3689a-3p hsa-miR-3689b-3p hsa-miR-3689c hsa-miR-370-3p hsa-miR-372-3p hsa-miR-373-3p hsa-miR-375-3p
hsa-miR-3927-3p hsa-miR-3929 hsa-miR-4252 hsa-miR-4270 hsa-miR-4281 hsa-miR-4283 hsa-miR-4284 hsa-miR-4298 hsa-miR-4300 hsa-miR-4306 hsa-miR-4311 hsa-miR-4421 hsa-miR-4436b-3p hsa-miR-4441 hsa-miR-4456 hsa-miR-4457 hsa-miR-4458 hsa-miR-4466 hsa-miR-4478 hsa-miR-4489 hsa-miR-4500 hsa-miR-4505 hsa-miR-452-5p hsa-miR-4530 hsa-miR-455-3p
hsa-miR-4632-5p hsa-miR-4641 hsa-miR-4644 hsa-miR-4648 hsa-miR-4650-3p hsa-miR-4652-5p hsa-miR-4668-5p hsa-miR-4688 hsa-miR-4716-3p hsa-miR-4722-5p hsa-miR-4723-5p hsa-miR-4724-3p hsa-miR-4731-3p hsa-miR-4731-5p hsa-miR-4763-3p hsa-miR-4763-5p hsa-miR-4787-5p hsa-miR-4797-5p hsa-miR-4801 hsa-miR-484 hsa-miR-485-5p hsa-miR-495-3p hsa-miR-5003-5p hsa-miR-5007-5p hsa-miR-501-5p
hsa-miR-5010-3p hsa-miR-505-5p hsa-miR-508-5p hsa-miR-5089-5p hsa-miR-512-3p hsa-miR-513b-5p hsa-miR-516a-3p hsa-miR-516b-3p hsa-miR-5186 hsa-miR-5192 hsa-miR-519a-3p hsa-miR-519b-3p hsa-miR-519c-3p hsa-miR-519d-3p hsa-miR-520a-3p hsa-miR-520b-3p hsa-miR-520c-3p hsa-miR-520d-3p hsa-miR-520e-3p hsa-miR-520g-3p hsa-miR-520h hsa-miR-526b-3p hsa-miR-548ae-3p hsa-miR-548ah-3p hsa-miR-548aj-3p
hsa-miR-548am-3p hsa-miR-548aq-3p hsa-miR-548j-3p hsa-miR-548q hsa-miR-548x-3p hsa-miR-5584-5p hsa-miR-5588-3p hsa-miR-5589-5p hsa-miR-5591-5p hsa-miR-5684 hsa-miR-5688 hsa-miR-5690 hsa-miR-5698 hsa-miR-5699-3p hsa-miR-5787 hsa-miR-6090 hsa-miR-611 hsa-miR-615-3p hsa-miR-618 hsa-miR-619-5p hsa-miR-626 hsa-miR-634 hsa-miR-6499-3p hsa-miR-6499-5p hsa-miR-6506-5p
hsa-miR-6510-5p hsa-miR-6514-3p hsa-miR-661 hsa-miR-665 hsa-miR-6716-5p hsa-miR-6721-5p hsa-miR-6722-3p hsa-miR-6726-5p hsa-miR-6731-5p hsa-miR-6735-5p hsa-miR-6743-5p hsa-miR-6746-5p hsa-miR-6748-3p hsa-miR-675-5p hsa-miR-6750-5p hsa-miR-6754-5p hsa-miR-6758-5p hsa-miR-6760-5p hsa-miR-6771-5p hsa-miR-6778-3p hsa-miR-6778-5p hsa-miR-6779-5p hsa-miR-6780a-5p hsa-miR-6781-5p hsa-miR-6788-5p
hsa-miR-6794-5p hsa-miR-6798-5p hsa-miR-6808-5p hsa-miR-6810-5p hsa-miR-6811-3p hsa-miR-6813-3p hsa-miR-6814-5p hsa-miR-6815-3p hsa-miR-6822-5p hsa-miR-6827-5p hsa-miR-6831-5p hsa-miR-6832-5p hsa-miR-6847-3p hsa-miR-6856-5p hsa-miR-6868-3p hsa-miR-6870-5p hsa-miR-6873-5p hsa-miR-6876-3p hsa-miR-6878-5p hsa-miR-6879-5p hsa-miR-6884-5p hsa-miR-6893-3p hsa-miR-6893-5p hsa-miR-6894-3p hsa-miR-7111-5p
hsa-miR-7152-5p hsa-miR-7162-5p hsa-miR-761 hsa-miR-7843-5p hsa-miR-7977 hsa-miR-8085 hsa-miR-8485 hsa-miR-877-3p hsa-miR-887-5p hsa-miR-920 hsa-miR-92a-3p hsa-miR-93-3p hsa-miR-93-5p hsa-miR-939-3p hsa-miR-939-5p hsa-miR-940 hsa-miR-9500 hsa-miR-98-5p

microRNA set: positive regulation of protein localization to cell surface (GO:2000010)
